# Keap1-Nrf2 WP1332

Organism: Danio rerio
Source: FishEnrichr library WikiPathways 2018
Set type: genes taking part in a curated pathway

Genes (12):
aimp2, cebpb, ephb2a, gclc, gclm, hmox1a, keap1b, mafa, mapk8a, nfe2l2a, nqo1, pik3ca
